Organism: Gallus gallus
Source: Gene Ontology annotations
Aspect: molecular function
Evidence codes: IBA biological aspect of ancestor; IEA electronic annotation

Genes annotated directly (1):
- GRHPR: enables, IBA; IEA

GO term: hydroxypyruvate reductase (NADH) activity
Catalysis of the reaction: (R)-glycerate + NAD+ = 3-hydroxypyruvate + NADH + H+.
Identifier: GO:0008465
Synonyms: glycerate dehydrogenase (NAD+) activity
Parent terms: is a hydroxypyruvate reductase [NAD(P)H] activity
